Organism: Homo sapiens
Source: miEAA, NPInter mature

microRNAs (6):
- hsa-miR-15b-5p
- hsa-miR-16-1-3p
- hsa-miR-195-3p
- hsa-miR-424-5p
- hsa-miR-497-3p
- hsa-miR-503-3p

microRNA set: RP11-1167A19.6
